Abnormal hair quantity
Homo sapiens, Enrichr library DisGeNET

Set type: genes associated with a disease
Resource: https://www.disgenet.org

Genes (20):
LZTR1, SOS1, BRAF, PTPN11, HPGD, NRAS, DMPK, RRAS, RASA2, RIT1, KAT6B, SOS2, PEX6, SLCO2A1, A2ML1, RAF1, PEX1, FOXE1, NBN, KRAS
